Organism: Homo sapiens
Source: Enrichr library Orphanet Augmented 2021
Set type: genes associated with a disease
Resource: http://www.orphadata.org/

Genes (101):
- ACAT2 (acetyl-CoA acetyltransferase 2)
- AHCY (adenosylhomocysteinase)
- ALG3 (ALG3 alpha-1,3- mannosyltransferase)
- APRT (adenine phosphoribosyltransferase)
- ATP5MF (ATP synthase membrane subunit f)
- BCL2L12 (BCL2 like 12)
- BOLA2B (bolA family member 2B)
- C11orf98 (chromosome 11 open reading frame 98)
- C19orf48P (chromosome 19 open reading frame 48, pseudogene)
- C1QBP (complement C1q binding protein)
- CCDC51 (coiled-coil domain containing 51)
- CIAPIN1 (cytokine induced apoptosis inhibitor 1)
- CKS1B (CDC28 protein kinase regulatory subunit 1B)
- CKS2 (CDC28 protein kinase regulatory subunit 2)
- COA4 (cytochrome c oxidase assembly factor 4 homolog)
- CYC1 (cytochrome c1)
- DCTPP1 (dCTP pyrophosphatase 1)
- DNPH1 (2'-deoxynucleoside 5'-phosphate N-hydrolase 1)
- DOLPP1 (dolichyldiphosphatase 1)
- DPP3 (dipeptidyl peptidase 3)
- EBP (EBP cholestenol delta-isomerase)
- EIF3I (eukaryotic translation initiation factor 3 subunit I)
- EIF6 (eukaryotic translation initiation factor 6)
- ERG28 (ergosterol biosynthesis 28 homolog)
- FDPS (farnesyl diphosphate synthase)
- GMNN (geminin DNA replication inhibitor)
- GSS (glutathione synthetase)
- H2AZ1 (H2A.Z variant histone 1)
- HSD17B10 (hydroxysteroid 17-beta dehydrogenase 10)
- IFRD2 (interferon related developmental regulator 2)
- ILF2 (interleukin enhancer binding factor 2)
- ITPA (inosine triphosphatase)
- JAGN1 (jagunal vesicle mediated transporter 1)
- KIF22 (kinesin family member 22)
- LSM2 (LSM2 homolog, U6 small nuclear RNA and mRNA degradation associated)
- LSM4 (LSM4 homolog, U6 small nuclear RNA and mRNA degradation associated)
- MDH2 (malate dehydrogenase 2)
- MRPL11 (mitochondrial ribosomal protein L11)
- MRPL12 (mitochondrial ribosomal protein L12)
- MRPL14 (mitochondrial ribosomal protein L14)
- MRPL16 (mitochondrial ribosomal protein L16)
- MRPL2 (mitochondrial ribosomal protein L2)
- MRPL21 (mitochondrial ribosomal protein L21)
- MRPL36 (mitochondrial ribosomal protein L36)
- MRPL37 (mitochondrial ribosomal protein L37)
- MRPL58 (mitochondrial ribosomal protein L58)
- MRPL9 (mitochondrial ribosomal protein L9)
- MRPS15 (mitochondrial ribosomal protein S15)
- MRPS18A (mitochondrial ribosomal protein S18A)
- MRPS2 (mitochondrial ribosomal protein S2)
- MRPS34 (mitochondrial ribosomal protein S34)
- MRPS7 (mitochondrial ribosomal protein S7)
- MTFP1 (mitochondrial fission process 1)
- NAXE (NAD(P)HX epimerase)
- NDUFB11 (NADH:ubiquinone oxidoreductase subunit B11)
- NHP2 (NHP2 ribonucleoprotein)
- NOP16 (NOP16 nucleolar protein)
- NPM3 (nucleophosmin/nucleoplasmin 3)
- NR2C2AP (nuclear receptor 2C2 associated protein)
- NSDHL (NAD(P) dependent 3-beta-hydroxysteroid dehydrogenase NSDHL)
- PCNA (proliferating cell nuclear antigen)
- PHB1 (prohibitin 1)
- POC1A (POC1 centriolar protein A)
- POLD2 (DNA polymerase delta 2, accessory subunit)
- POP7 (POP7 ribonuclease P/MRP subunit)
- PPIA (peptidylprolyl isomerase A)
- PPIH (peptidylprolyl isomerase H)
- PQBP1 (polyglutamine binding protein 1)
- PRDX4 (peroxiredoxin 4)
- PRELID1 (PRELI domain containing 1)
- PSMB1 (proteasome 20S subunit beta 1)
- PSMB3 (proteasome 20S subunit beta 3)
- PSMB4 (proteasome 20S subunit beta 4)
- PSMB6 (proteasome 20S subunit beta 6)
- PSMB7 (proteasome 20S subunit beta 7)
- PSMC3 (proteasome 26S subunit, ATPase 3)
- RCC1 (regulator of chromosome condensation 1)
- RFC2 (replication factor C subunit 2)
- ROMO1 (reactive oxygen species modulator 1)
- RPL26L1 (ribosomal protein L26 like 1)
- RRP9 (ribosomal RNA processing 9, U3 small nucleolar RNA binding protein)
- SDF2L1 (stromal cell derived factor 2 like 1)
- SHMT2 (serine hydroxymethyltransferase 2)
- SLC25A5 (solute carrier family 25 member 5)
- SNRPA (small nuclear ribonucleoprotein polypeptide A)
- SNRPB (small nuclear ribonucleoprotein polypeptides B and B1)
- SNRPC (small nuclear ribonucleoprotein polypeptide C)
- SNRPD2 (small nuclear ribonucleoprotein D2 polypeptide)
- SNRPD3 (small nuclear ribonucleoprotein D3 polypeptide)
- STOML2 (stomatin like 2)
- STRA13
- TARBP2 (TARBP2 subunit of RISC loading complex)
- TIMCC (TIM double twin CX3C motif chaperone)
- TIMM10 (translocase of inner mitochondrial membrane 10)
- TMEM147 (transmembrane protein 147)
- TMEM208 (transmembrane protein 208)
- TOMM6 (translocase of outer mitochondrial membrane 6)
- TUFM (Tu translation elongation factor, mitochondrial)
- UQCC4 (ubiquinol-cytochrome c reductase complex assembly factor 4)
- VPS25 (vacuolar protein sorting 25 homolog)
- ZNF593 (zinc finger protein 593)

Set: X-linked dominant chondrodysplasia punctata ORPHA:35173
